mesothoracic tergotrochanter muscle motor neuron
Drosophila melanogaster, Alliance of Genome Resources curated wild-type expression

Motor neuron that innervates the mesothoracic extracoxal trochanter depressor muscle 66 (tergotrochanteral muscle), ipsilaterally (Baird et al., 1993; Ehrhardt et al., 2023). Its large cell body is located laterally in the posterior ventral accessory mesothoracic neuromere (Baird et al., 1993; Phelan et al., 1996). Within the ventral nerve cord, it forms two main branches, one that extends medially, then anteromedially, reaching the midline and another that extends posteriorly (Baird et al., 1993). It is electrically synapsed to the giant fiber neuron, which it contacts via its medial branch, and it functions in jump response escape behavior (Baird et al., 1993; Phelan et al., 1996). Its axon exits the ventral nerve cord via the posterior dorsal mesothoracic nerve (Baird et al., 1993). In the male, it plays a role in pulse song generation (O'Sullivan et al., 2018).

Identifier: FBbt:00007406
Synonyms: TDTmn; tergal depressor of trochanter muscle motor neuron; tergotrochanteral muscle motor neuron; tt MN; tt_MN; TTMn
Parent terms: is a indirect flight muscle motor neuron; is a mesothoracic leg muscle motor neuron; is a flight control muscle motor neuron; is a mesothoracic extracoxal trochanter depressor muscle motor neuron

Genes expressed here (2):
- shakB (shaking B): (pupal stage P7, in situ reporter) PMID:11060245; (pharate adult stage P15, in situ reporter) PMID:11060245; 23 more
- shot (short stop): (pupal stage, in situ reporter) PMID:11943815; (adult stage, in situ reporter) PMID:9699913
